Organism: Escherichia coli K-12
Source: Gene Ontology annotations
Aspect: biological process
Evidence codes: IEA electronic annotation; IMP mutant phenotype

Genes annotated directly (2):
- fabR (DNA-binding transcriptional repressor FabR): involved in, IEA
- accC (biotin carboxylase): acts upstream of or within, IMP PMID:17056747

GO term: negative regulation of fatty acid biosynthetic process
Any process that stops, prevents, or reduces the frequency, rate or extent of the chemical reactions and pathways resulting in the formation of fatty acids.
Identifier: GO:0045717
Synonyms: down regulation of fatty acid biosynthetic process; down-regulation of fatty acid biosynthetic process; downregulation of fatty acid biosynthetic process; negative regulation of fatty acid anabolism; negative regulation of fatty acid biosynthesis; negative regulation of fatty acid formation
Parent terms: is a regulation of fatty acid biosynthetic process; is a negative regulation of fatty acid metabolic process; is a negative regulation of lipid biosynthetic process
Regulates: negatively regulates fatty acid biosynthetic process
